Organism: Escherichia coli K-12
Source: Gene Ontology annotations
Aspect: biological process
Evidence codes: IDA direct assay; IEA electronic annotation

Genes annotated directly (1):
- rnpA (RNase P protein component): acts upstream of or within, IDA PMID:167017 | involved in, IEA

GO term: tRNA 5'-leader removal
Generation of the mature 5'-end of the tRNA, usually via an endonucleolytic cleavage by RNase P.
Identifier: GO:0001682
Synonyms: tRNA 5' leader removal
Parent terms: is a tRNA 5'-end processing
